edman
Homo sapiens, Harmonizome dataset Phosphosite Textmining Biological Term Annotations

Set type: biological term
Association: protein-biological term associations by occurrence of biological term in abstracts of publications describing phosphosite on protein
Measurement: association by text-mining

Genes (59):
PRM2, ITGB7, BCKDK, APC, PPP1R14A, PDC, ACACA, PIK3R1, SLC2A4, ENPP3, CHRNG, ARPP21, NEFM, GRK1, EIF4EBP1, IRS1, AR, BCKDHA, HTN1, MIP, DSPP, MET, ALK, KRT18, GAB1,
CST4, PPP1R1B, LCAT, LGALS3, ARNT, ITGB3, EIF4E, RYR1, RYR2, EGFR, NCOA1, PRM1, PDE5A, SYN1, TFPI, MKNK1, RASGRF1, FXYD1, CEACAM1, GAST, PPP1R12A, ITGB2, ESR1, PLA2G4A, NEFL,
HSPB1, PGR, CSN2, KRT19, CAMK2A, STATH, CALM1, ACLY, TP53
